# ditrans,polycis-polyprenyl diphosphate synthase [(2E,6E)-farnesyl diphosphate specific] activity

Organism: Aspergillus nidulans FGSC A4
Source: Gene Ontology annotations
Aspect: molecular function
Evidence codes: IBA biological aspect of ancestor; IEA electronic annotation

Catalysis of the reaction: (2E,6E)-farnesyl diphosphate + n isopentenyl diphosphate = a di-trans,poly-cis-polyprenyl diphosphate + n diphosphate.

Genes annotated directly (2):
- ANIA_05600 (undecaprenyl diphosphate synthase family protein): contributes to, IBA
- ANIA_08878 (ditrans,polycis-polyprenyl diphosphate synthase): contributes to, IBA; IEA | enables, IEA

Identifier: GO:0045547
Synonyms: dehydrodolichyl diphosphate synthase activity
Parent terms: is a prenyl diphosphate synthase activity
